# LRP11

Organism: Homo sapiens
Source: Harmonizome dataset Pathway Commons Protein-Protein Interactions
Set type: interacting protein
Association: protein-protein associations from low-throughput or high-throughput protein-protein interaction data
Measurement: association by data aggregation

low density lipoprotein receptor-related protein 11.  (NCBI Entrez Gene Database, 84918)

Genes (171):
MOB1A CDK3 CSN2 PABPC1 SPIN3 RPL22 RPS19 HNRNPH1 POLR1C MYO1C S100A9 NOP10 RANGAP1 CFL1 CENPF HNRNPA1 LEO1 RPL36 ARHGAP17 PPIA HTATSF1 CLTA HSPA1B NONO XRCC6
SAG TUBB2A WEE1 PRMT5 ACTC1 HSPA1L UBB PPM1A AP3B2 RPLP0 RPL7A PKM SRRM2 RPL19 SPTAN1 WDR77 RPS3 YWHAG SPIN1 ANXA2 H2AC21 STAT1 VIM MYL6 ARHGEF12
H1-2 AP2A1 CAPN1 EPB41L3 CALM1 ARHGEF6 ARHGEF11 POLR2E RBM10 MAP3K7 HNRNPU NPM1 HSPA5 H2AX RPL35 KPNB1 TUBA4A DGKZ EEF1A2 NSUN2 MAP3K1 PHKA2 BOLA2 MYH9 HSP90AB1
CDK13 CLTB EIF2AK4 NUCLEOLIN SCYL2 RPL26 EIF4B PPM1B ARHGAP21 DDX3X BSN RPL18 RPL30 SF3B2 TCOF1 H1-10 RPA1 EEF1A1 PPP1R12A RAB11FIP5 HSPA8 ARRB2 RPLP2 PAK5 CTNNA1
RPL7 TUBB3 CSNK2A1 HDAC2 RPL35A RPL12 PIK3C2A YBX1 TMPO ARRB1 MAP3K14 CHUK RPLP1 MYOCD UBC H1-1 HSPA6 RPL21 IGF2BP1 RPS4X DDX5 ALYREF RPL31 CUL5 SF3B1
STK38 AFDN CDK7 CAMK2D RPS3A RPS17 HNRNPM TRIM28 DHX15 ERH SFPQ RPL4 POLR1A MAPK1 ZRANB2 PRP4K ACTB TUBB4B GAPDH GSN SNRPD2 SNRPD1 VCP PDE4D BCLAF1
DGKE TMOD3 AP2A2 RPL11 FLNA VPS35 TAB1 THRAP3 TUBA1C TUBA3C HNRNPD PPP2R1A SRPK2 CSNK1A1L CDK4 CPNE1 NOLC1 HNRNPK AP2B1 NOP56 YWHAB

Link: http://www.ncbi.nlm.nih.gov/gene/84918
